Organism: Homo sapiens
Source: Human Phenotype Ontology gene annotations
Further genes annotated only to more specific terms: 1861

Genes with this phenotype in their diseases (4):
- CDH3 (cadherin 3): Hypotrichosis with juvenile macular degeneration (ORPHA:1573, occasional)
- GDF6 (growth differentiation factor 6): Klippel-Feil syndrome 1, autosomal dominant (OMIM:118100, occasional)
- EXTL3 (exostosin like glycosyltransferase 3): Skeletal dysplasia-T-cell immunodeficiency-developmental delay syndrome (ORPHA:508533, frequent)
- ALG3 (ALG3 alpha-1,3- mannosyltransferase): ALG3-CDG (ORPHA:79321, frequent)

Phenotype: Abnormal limb bone morphology
Any abnormality of bones of the arms or legs.
Identifier: HP:0002813
Synonyms: Abnormal shape of limb bone; Abnormality of limb bone morphology; Arm and/or leg bone differences; Limb abnormality
Parent terms: is a Abnormal appendicular skeleton morphology; is a Abnormality of limb bone
Child terms with annotated genes: Abnormal diaphysis morphology (354); Abnormal metaphysis morphology (243); Subperiosteal bone resorption (3); Abnormal limb epiphysis morphology (138); Abnormal digit morphology (1638); Acromicria (15); Abnormal lower limb bone morphology (837); Abnormal upper limb bone morphology (480); Aplasia/hypoplasia involving bones of the extremities (716); Ectrodactyly (74); Limb duplication (1)
